Organism: Candida tropicalis MYA-3404
Source: Gene Ontology annotations
Aspect: cellular component
Evidence codes: IEA electronic annotation

Genes annotated directly: part of, IEA (11):
- CIC1 (Cic1p)
- CTRG_00419 (mitochondrial 54S ribosomal protein bL32m)
- CTRG_00470 (mitochondrial 54S ribosomal protein uL22m)
- CTRG_01616 (uncharacterized protein)
- CTRG_05235 (mitochondrial 54S ribosomal protein uL14m)
- CTRG_06189 (mitochondrial 54S ribosomal protein uL2m)
- MRPL10 (mitochondrial 54S ribosomal protein uL15m)
- MRPL33 (mitochondrial 54S ribosomal protein uL30m)
- RPL10A (60S ribosomal protein uL1)
- RPL16A (60S ribosomal protein uL13)
- RPL17B (60S ribosomal protein uL22)

GO term: large ribosomal subunit
The larger of the two subunits of a ribosome. Two sites on the ribosomal large subunit are involved in translation, namely the aminoacyl site (A site) and peptidyl site (P site).
Identifier: GO:0015934
Synonyms: ribosomal large subunit
Parent terms: is a ribosomal subunit
